Organism: Homo sapiens
Source: Harmonizome dataset Phosphosite Textmining Biological Term Annotations
Set type: biological term
Association: protein-biological term associations by occurrence of biological term in abstracts of publications describing phosphosite on protein
Measurement: association by text-mining

Genes (151):
PXN, SNAP23, CHUK, CD36, RALB, ETS2, HABP4, ATF1, S100A9, DGKD, NCF1, ASIC1, PRKCG, CORO1B, TBC1D4, GNG12, CLCN1, PDE3A, PRKCZ, DAZAP1, ACO1, SLC24A2, NFKBIA, PLCG1, KCNA1,
AANAT, ACE, DNM1, RPS6KA1, TBXA2R, MAPK15, PRKCD, PTK2, NHERF1, LASP1, SMPD1, NPR2, SYK, CASR, ADRB2, GSK3B, PLA2G4A, LYN, STAT1, JUN, MYH9, SRC, IQGAP1, MAPK1, TFRC,
SP1, PLCB3, IL6ST, KCNJ3, NFKB1, TNNI3, FYN, PRKCA, RBM17, VASP, STMN1, SLC4A3, STAT3, ADD1, MAPK3, PPARA, RELA, OPRD1, LCK, FOXO3, FPR2, ITGB4, ALOX5, KCNMA1, DBI,
BAD, BCL10, PRKD1, ADRA2A, CD4, SAMHD1, KCNJ5, MAPK7, MAP1LC3B, CRYAB, MEP1B, SSTR2, CREB1, NOX5, CNR1, IRS2, KCNE1, ILF3, C5AR1, KCNJ12, PTK2B, ESR1, EGFR, ADCY2, KCNJ4,
RPS6KA5, CEBPB, IKBKB, GNAI2, ATP1A1, PRKCB, PRDX6, CEACAM1, PLD1, GRIN1, NCF2, CRTC2, ITGA6, PLCD1, SPHK1, PRKCQ, INSR, FXYD1, PRKG1, PITPNC1, MARK2, RGS5, SH2B1, GUCY2C, ADAM15,
HDAC7, CACNA1B, LCP1, VIM, MARCKS, CAD, STK17B, LTB4R, HTR1A, TRPV1, ADD2, KCNAB2, TRPC3, LCP2, CACNA1E, IRS1, AQP9, IL1R1, MYL12B, KCNN4, SNAP25, MAPK14, AKT1, CD28, ICAM1,
AGTR1

Gene set: pma
